Set: enzyme-inhibitors
Species: Homo sapiens
Database: Harmonizome dataset Phosphosite Textmining Biological Term Annotations
Set type: biological term
Association: protein-biological term associations by occurrence of biological term in abstracts of publications describing phosphosite on protein
Measurement: association by text-mining

Genes (528):
SLC18A2, FGFR4, TEK, CAV1, TIRAP, PPM1A, ADRB2, MSN, CAMK1D, CDK2, PLCB1, SMAD3, BCL2L11, PDE4D, NCF1, LIMK1, HES1, ARPP21, H3-3A, SIAH2, MAPK10, CEACAM1, RPH3A, TRPC5, CCND3,
PTPN5, GSK3A, COIL, SLC29A1, NR1I3, IKZF1, EEF2, HSP90AB1, PTK2, STAT5A, PXN, FOXM1, BIRC5, RGS3, RHOQ, CSNK2B, INPPL1, GYS1, MYB, HMGN1, ATF2, NFKBIA, COL17A1, PML, TRPC6,
EGFR, KDR, MARCKS, FRK, PARVA, ULK1, TNK2, PRKCD, IRAK1, RPS6KA1, CALD1, NFATC4, TARDBP, SYN1, FOXO1, ALOX5, MAPK1, PRKDC, SNCAIP, CACNA1B, ITGB4, ACACA, SNAP23, PAK2, AURKA,
PPP1R14A, TOP2A, ATF1, PEBP1, CSF2RB, ZFP36, DPYSL2, RUNX2, RAC1, LRP1, SCNN1B, HCLS1, POLR2A, ALK, DSTN, GUCY1B1, ATM, PDE5A, RACK1, NR4A1, TERF1, RHO, RET, NBN, IRS2,
RGS19, YWHAB, CDKN1A, RELA, DLG1, PAWR, PIN1, SYN3, PRPF19, BTK, VIM, RELB, IFI16, CDKN1B, TNP2, SRC, TAL1, NTRK2, ZC3HC1, CRYAB, JAK2, CHRNA7, PRKAA1, TP53, SLC14A2,
CACNG2, IRS1, NEK7, EIF4EBP1, CHUK, LCK, NOS2, GRM2, KRT8, DLG4, EIF6, ADCY6, CPEB1, SYK, SLC6A3, MAP3K5, LMTK1, CEBPB, WNK1, MYL9, CHEK1, MAP2K4, SPI1, APP, KCNK2,
ARRB1, KAT5, ABL2, PLCG2, CDK5, NEUROD1, HNRNPK, PTEN, RPS6, RTN4, ACE, PRKCB, PLN, EEF2K, ESR1, NFKB1, L1CAM, SMAD2, PITPNB, PRKCE, CASR, NKX3-1, CFL1, PDE4A, GRIN1,
CTNND2, SREBF2, PPP1R14B, CAMK2D, ITPR1, KRT20, BRAF, EFNB1, SLC9A3, NEK6, SNCA, CSNK1E, AICDA, MEF2A, IL6ST, MAPT, PLD2, HRAS, HDAC5, MYOD1, KCNJ11, PLA2G4A, PPP2R5D, PTK2B, FADD,
IKBKB, STAT1, PEA15, PFKFB2, EPOR, PAK1, LIPE, ABI1, MPL, SNAI1, RDX, PDCL, MAPK14, PRKAA2, GORASP2, PSEN1, PPARA, ITPKA, SGK1, PTPN22, MAPK9, EIF2S1, ARHGEF7, STK38, PTPN11,
ANXA1, FOXO3, ANP32A, NOS1, DCC, PTGIR, SCG5, CABP4, GRK6, KCNMB4, SATB1, PPP1R2, CHEK2, MITF, SLC4A3, RAF1, NOTCH1, RNF11, PTPN3, SDC4, KCNJ12, FOS, FLNA, CASK, YWHAZ,
TAB1, PRKD3, MAP2, APC, PIM1, RHBG, MAZ, OCLN, SLC6A2, FMR1, MAPKAPK2, SLC38A3, FYN, VAV2, BCL2, MAP3K8, NGFR, CAMKK1, RPS6KA4, ELK1, PIK3C2A, GRIN2B, AKT2, GABRB3, GNA11,
PTPN6, HTR1A, GSK3B, CDK1, CSNK2A2, EIF4G1, GABBR2, MEP1B, PPP2CA, PRKCA, GAB1, SERPINA1, DDIT3, TCF3, BIK, MKNK2, SYTL1, CRHR1, GNAQ, ELAVL1, SREBF1, MYH9, TERT, CAMK2B, MET,
PRKCI, STMN1, IRAK4, LYN, GAP43, EIF2B5, PPP1R12A, STOML2, PCBP2, PDGFRB, MBP, GJA1, TIE1, LRRK2, CTNNB1, RB1, THEM4, GATA4, RNF7, MCL1, RAPGEF1, SORBS3, ADCY3, CCNB1, H3-3B,
RHOB, SCNN1G, RALGAPA2, DAPP1, EZH2, MAPK8, PPP1R1A, NOLC1, CEBPA, STMN2, SIK1, MYLK, STK11, SUN2, VASP, INSR, NEFL, TOP1, CLDN4, SNAP25, MC4R, PTPRA, PRKCG, CDC25C, CAD,
GRIA3, SSTR2, PRKN, PLCB3, BCAR1, PRDX6, KRT18, CDX2, ETS2, MAP3K7, KCNK10, GABRA1, KRT19, YWHAH, ZAP70, ADAM17, GRB10, CARHSP1, CSNK2A1, MERTK, MAPK3, PTPN7, GSTA4, SLC6A4, CORO1B,
PRKAR1A, OSBP, ADD1, MAP4, GUCY1A1, NEDD9, SLC2A2, CCR5, EZR, JUN, HSF1, CUL5, ARHGAP5, PPP1CA, TOB1, CAPN2, RGS9, AKT1, STAT6, PRKAB1, MAP3K11, SMC1A, MAP1LC3B, DLX3, MDM4,
PDX1, ITGB1, KCND2, CBL, STAT5B, HMGB1, EIF4E, MKNK1, PPP1R1B, TBXA2R, NR4A2, PIP5K1C, MYL12B, RPS6KB1, PDE3B, SLC4A1, CIITA, TRPV1, PLK1, KCNQ2, ABL1, DCX, GCH1, NOS3, CSF1R,
NR1H4, CASP9, ADCY2, CREB1, MAOA, GFPT1, CCND1, KCNJ5, HCN2, HSP90AA1, MAP2K1, CNP, CTTN, RPS6KA3, MYC, CAMK2A, MTOR, TRPV4, RAD9A, NCF4, JUNB, NR3C1, H2AX, ITGA3, GPHN,
TNNI3, NACC1, CANX, CD44, MDM2, ICAM1, STXBP1, NFKBIB, ILK, KCNJ1, XRCC1, NTSR2, PIK3CG, CFTR, AR, SP1, AKT3, IL16, BAD, RGS14, LTB4R, EP300, H3C1, KIT, PLA2G6,
MAPK7, RPA2, NHERF1, HSPB1, RPS6KA5, CACNA1C, CRKL, AKT1S1, NFE2L2, PKD1, LNPEP, GRM7, MLXIPL, DNM1, CLDN3, TH, GLRB, STAT3, MC2R, HVCN1, BAX, S100A11, GRIA1, CERT1, CAMK4,
PRKD1, KCNJ3, EPHB6, IGF1R, CDK4, PGR, CDC34, PLCG1, ARHGEF2, ATP1A1, FLT4, RPS6KA6, HNRNPA0, DLGAP5, PDPK1, AQP2, PRKCZ, MAP2K2, NOX5, H2BC3, GRIA2, ERBB2, CDC5L, SLC9A1, SCN2A,
PNCK, RYR2, CRTC2
